Regulation of PTEN stability and activity
Homo sapiens, miEAA, miRPathDB Reactome mature

microRNAs (26):
- hsa-miR-625-3p
- hsa-miR-200a-3p
- hsa-miR-651-3p
- hsa-miR-653-5p
- hsa-miR-6730-5p
- hsa-miR-184
- hsa-miR-423-3p
- hsa-miR-1287-5p
- hsa-miR-4295
- hsa-miR-92a-3p
- hsa-miR-541-5p
- hsa-miR-331-3p
- hsa-miR-130b-3p
- hsa-miR-186-5p
- hsa-miR-221-3p
- hsa-miR-301b-3p
- hsa-miR-126-3p
- hsa-miR-454-3p
- hsa-miR-29c-3p
- hsa-miR-301a-3p
- hsa-miR-200c-5p
- hsa-miR-324-5p
- hsa-miR-615-3p
- hsa-miR-488-3p
- hsa-miR-130a-3p
- hsa-miR-3666
